Myeloid derived suppressor cell (MDSC), Liver, Hepatocellular Carcinoma
Homo sapiens, CellMarker 2.0

Cell Ontology: CL:0000889
Papers: Understanding initiation and progression of hepatocellular carcinoma through single cell sequencing. Biochimica et biophysica acta. Reviews on cancer 2022 (PMID 35304295)
Tissue: Liver
Condition: Hepatocellular Carcinoma

Marker genes (6):
- FCN1 (ficolin 1): review (PMID 35304295)
- S100A12 (S100 calcium binding protein A12): review (PMID 35304295)
- S100A6 (S100 calcium binding protein A6): review (PMID 35304295)
- S100A8 (S100 calcium binding protein A8): review (PMID 35304295)
- S100A9 (S100 calcium binding protein A9): review (PMID 35304295)
- VCAN (versican): review (PMID 35304295)
